# CHEMBL250689

Organism: Homo sapiens
Source: Probes & Drugs

Targets (8):
- CCR3 (C-C motif chemokine receptor 3): biochemical pActivity 9.75; cellular pActivity 9.59
- CYP2D6 (cytochrome P450 family 2 subfamily D member 6 (gene/pseudogene)): biochemical pActivity 7.4
- DRD2 (dopamine receptor D2): biochemical pActivity 6.0
- HTR2A (5-hydroxytryptamine receptor 2A): biochemical pActivity 6.04
- KCNH2 (potassium voltage-gated channel subfamily H member 2): biochemical pActivity 6.4
- SLC6A2 (solute carrier family 6 member 2): biochemical pActivity 6.02
- SLC6A3 (solute carrier family 6 member 3): biochemical pActivity 6.31
- SLC6A4 (solute carrier family 6 member 4): biochemical pActivity 5.54
